Tetradioxin
Homo sapiens, DSigDB

Evidence: PubChem bioassay activity

Targets (3):
- AHR (aryl hydrocarbon receptor): AhR Potency (uM) 0.000694456 uM; Potency 0.0011 uM
- ESR1 (estrogen receptor 1): ER Potency (uM) 0.000316212 uM; Potency 0.0007 uM
- NFE2L2 (NFE2 like bZIP transcription factor 2): Ratio Potency (uM) 0.000595632 uM
